PROSER1 (Homo sapiens): relations recorded in MSigDB transcription factor motif sets

PROSER1 has its expression controlled by ELK1; LEF1; STAT5A; STAT6.